# GO0014070 response to organic cyclic compound

Organism: Mus musculus
Source: miEAA, miRWalk GO mature

microRNAs (15):
mmu-miR-122-5p, mmu-miR-124-3p, mmu-miR-125b-5p, mmu-miR-133a-3p, mmu-miR-181a-5p, mmu-miR-223-3p, mmu-miR-24-3p, mmu-miR-31-5p, mmu-miR-340-5p, mmu-miR-34b-5p, mmu-miR-375-3p, mmu-miR-425-5p, mmu-miR-758-3p, mmu-miR-7b-5p, mmu-miR-9-5p
